rhombomere development
Mus musculus, Gene Ontology annotations

The process whose specific outcome is the progression of the rhombomere over time, from its formation to the mature structure. Rhombomeres are transverse segments of the developing rhombencephalon. Rhombomeres are lineage restricted, express different genes from one another, and adopt different developmental fates.

Identifier: GO:0021546
Parent terms: is a animal gross anatomical part developmental process; part of hindbrain development
Child terms with annotated genes: rhombomere 2 development (2); rhombomere 3 development (4); rhombomere 4 development (3); rhombomere 5 development (4); rhombomere 6 development (1); rhombomere morphogenesis (3)
Aspect: biological process
Evidence codes: IDA direct assay

Genes annotated directly (2):
- Hoxb3 (homeobox B3): acts upstream of or within, IDA PMID:21320481
- Hoxb1 (homeobox B1): acts upstream of or within, IDA PMID:21320481

Further genes annotated to more specific terms (7):
Egr2, Gbx2, Hoxa1, Hoxa2, Hoxb2, Mafb, Pax6
